Gene list: Farmer's lung
Species: Homo sapiens
Database: Enrichr library Rare Diseases AutoRIF ARCHS4 Predictions
Set type: genes associated with a disease
Resource: https://amp.pharm.mssm.edu/geneshot/

Genes (200):
NCF1C, PTPN6, CORO1A, IFNGR2, IRF5, RXRA, SH3BP1, STK40, TAP1, NFAM1, HK3, CLEC4E, WAS, PRKCD, MPEG1, EFHD2, LILRB2, CD68, GRK2, PARP10, LAPTM5, TCIRG1, VASP, LILRB3, CDC42SE1,
HCLS1, AQP9, THEMIS2, TNFRSF1B, SMAP2, VAV1, FCGRT, ARHGAP45, HELZ2, LRCH4, C5AR1, CYBB, DPEP2, TNFRSF14, FGR, RARA, IRF9, PPP1R18, CD300LB, PLEKHO1, PLBD1, AP5B1, CYBA, APOBR, TLR2,
LILRB4, ADAM8, SPI1, ELF4, PLAUR, GPR84, OSCAR, IFI30, IL6R, IL10RA, GPSM3, ARRB2, ARHGAP27, PTAFR, SIRPB1, TOM1, MAN2B1, STX11, LILRB1, CTDSP1, SUN2, HRH2, SLC15A3, LILRA1, ANXA11,
SIGLEC5, PPM1M, ADGRE2, LILRA6, NINJ1, NCF2, CCR5, ARAP1, STXBP2, SIGLEC14, SELPLG, CTSZ, ICAM1, LCP2, TICAM1, HLA-E, TBXAS1, PIM3, CSF2RB, AMPD3, RIN3, NADK, RELB, TYK2, IL17RA,
SIRPA, SQOR, RHOG, RNF19B, EVI2B, TRAPPC14, TGFB1, NBEAL2, PSTPIP1, FCGR3A, AOAH, STAT6, ADORA2A, FCER1G, UNC93B1, LYN, LRP10, CCR1, ABTB1, ELL, CD4, SIGLEC9, TNIP1, NCF4, HLA-B,
DOK3, ALOX5, TYROBP, EMILIN2, MYO9B, FPR1, CYTH1, TNFAIP2, NOD2, MGAT1, PLCB2, PIK3R5, PSAP, C3AR1, CEACAM3, MYO1G, ZDHHC18, CTSS, FMNL1, MX2, EHBP1L1, IRF1, GRN, ADGRE5, ARHGAP30,
SHKBP1, CHST15, SLC11A1, OGFR, CEBPB, SLC43A2, TMEM127, GBP2, NCF1, TLR8, HLA-A, GRAMD1A, CYTH4, SIPA1, CD53, SIGLEC1, GMIP, LRRC25, CSK, SECTM1, GAK, LSP1, NCF1B, SIRPB2, PILRA,
GNAI2, BCL3, LCP1, ARHGAP4, MYO1F, LGALS9, DHX58, TRIM25, NPL, HCK, ZC3H12A, HLA-C, LITAF, ADA2, ITGAX, NFKB2, PLEKHO2, RASSF5, EHD1, PIK3CD, ACSL1, VSIR, TYMP, RPS6KA1, SBNO2
